MP_DECREASED_HEMATOPOIETIC_STEM_CELL_NUMBER
Mus musculus, MSigDB 2026.2.Mm, Mammalian Phenotype Ontology

reduced cell count of the multipotent, self-renewing stem cells found in the bone marrow, yolk sac and the fetal liver; HSCs give rise to all the types of both the myeloid and lymphoid cell lineages

Exact source: MP:0004810

Members (57):
Ctc1 Foxo3 Msi2 Flt3l Mbtd1 Id1 Pole4 Rassf2 Kmt2a Bcr Csf3r Jak3 Angptl7 Prkdc Pclaf Cbfb Runx1 Mpl Etv2 Arhgap21 Nudt15 Trp53 Gpc3 Rpl27a Tle4
Rps27l Cxcl12 Kmt2e Arid3a Crebbp Rps12 Lig4 Kat6a Pdia6 Cdk6 Zfx Rapgef2 Bcl11a Ercc1 Fancd2 Fancl Erg Asxl1 Mecom Spi1 Tspan3 Tacc3 Fanci Lif Son
Il6st Cdk5rap3 Myb Matn4 Sox17 Mycn Hax1
